Ossifying fibroma
Homo sapiens, Enrichr library Jensen DISEASES

Set type: genes associated with a disease
Resource: http://diseases.jensenlab.org/

Genes (9):
- CDC73 (cell division cycle 73)
- ERCC6 (ERCC excision repair 6, chromatin remodeling factor)
- GNAS (GNAS complex locus)
- HACD1 (3-hydroxyacyl-CoA dehydratase 1)
- ITM2C (integral membrane protein 2C)
- KDM7A (lysine demethylase 7A)
- LAMTOR1 (late endosomal/lysosomal adaptor, MAPK and MTOR activator 1)
- OSTF1 (osteoclast stimulating factor 1)
- RASAL1 (RAS protein activator like 1)
